microRNA set: regulation of Golgi organization (GO:1903358)
Species: Mus musculus
Database: miEAA, GO Annotations indirect mature

microRNAs (52):
mmu-miR-1192, mmu-miR-124-3p, mmu-miR-125a-3p, mmu-miR-136-5p, mmu-miR-15a-5p, mmu-miR-17-5p, mmu-miR-181a-5p, mmu-miR-19b-3p, mmu-miR-206-3p, mmu-miR-21a-5p, mmu-miR-223-3p, mmu-miR-26a-5p, mmu-miR-297a-5p, mmu-miR-297b-3p, mmu-miR-30e-5p, mmu-miR-323-3p, mmu-miR-324-3p, mmu-miR-329-3p, mmu-miR-340-5p, mmu-miR-344d-3p, mmu-miR-344e-3p, mmu-miR-3473d, mmu-miR-34b-5p, mmu-miR-362-3p, mmu-miR-369-3p,
mmu-miR-374b-5p, mmu-miR-374c-5p, mmu-miR-410-3p, mmu-miR-425-5p, mmu-miR-450b-3p, mmu-miR-466a-3p, mmu-miR-466d-3p, mmu-miR-466d-5p, mmu-miR-466e-3p, mmu-miR-466f-3p, mmu-miR-466i-3p, mmu-miR-466i-5p, mmu-miR-466k, mmu-miR-466l-3p, mmu-miR-466l-5p, mmu-miR-466n-3p, mmu-miR-467g, mmu-miR-495-3p, mmu-miR-509-5p, mmu-miR-5135, mmu-miR-582-5p, mmu-miR-669i, mmu-miR-669j, mmu-miR-669m-3p, mmu-miR-674-5p,
mmu-miR-7b-5p, mmu-miR-9-5p
